Disease: immunodeficiency 92
Species: Xenopus laevis
Database: Alliance of Genome Resources disease annotations
Description: A primary immunodeficiency disease that is characterized by the onset of recurrent infections in infancy or early childhood and that has material basis in homozygous mutation in the REL gene on chromosome 2p16.
Identifier: DOID:0061062
Synonyms: IMD92
Parent terms: is a autosomal recessive disease; is a primary immunodeficiency disease
Evidence codes: IEA electronic annotation

Associated genes (2):
- rel.S (v-rel avian reticuloendotheliosis viral oncogene homolog S homeolog): implicated via orthology, IEA based on REL (Hsa)
- rel.L (v-rel avian reticuloendotheliosis viral oncogene homolog L homeolog): implicated via orthology, IEA based on REL (Hsa)
